Organism: Homo sapiens
Source: miEAA, miRWalk GO mature

microRNAs (131):
- hsa-let-7a-5p
- hsa-let-7b-5p
- hsa-let-7c-5p
- hsa-let-7d-5p
- hsa-let-7e-5p
- hsa-let-7g-3p
- hsa-miR-1-3p
- hsa-miR-100-5p
- hsa-miR-101-3p
- hsa-miR-103a-3p
- hsa-miR-10a-5p
- hsa-miR-10b-5p
- hsa-miR-1180-3p
- hsa-miR-122-5p
- hsa-miR-1226-3p
- hsa-miR-1229-3p
- hsa-miR-1236-3p
- hsa-miR-124-3p
- hsa-miR-125a-5p
- hsa-miR-125b-5p
- hsa-miR-1260b
- hsa-miR-129-5p
- hsa-miR-1292-5p
- hsa-miR-1296-5p
- hsa-miR-1301-3p
- hsa-miR-130b-3p
- hsa-miR-130b-5p
- hsa-miR-132-3p
- hsa-miR-138-5p
- hsa-miR-142-3p
- hsa-miR-145-5p
- hsa-miR-146b-5p
- hsa-miR-148b-3p
- hsa-miR-149-5p
- hsa-miR-155-5p
- hsa-miR-15a-5p
- hsa-miR-15b-5p
- hsa-miR-16-5p
- hsa-miR-17-3p
- hsa-miR-17-5p
- hsa-miR-181a-5p
- hsa-miR-181b-5p
- hsa-miR-185-5p
- hsa-miR-186-5p
- hsa-miR-18a-3p
- hsa-miR-192-5p
- hsa-miR-193b-3p
- hsa-miR-196a-5p
- hsa-miR-197-3p
- hsa-miR-199a-5p
- hsa-miR-199b-5p
- hsa-miR-19b-3p
- hsa-miR-204-5p
- hsa-miR-20a-5p
- hsa-miR-21-5p
- hsa-miR-214-3p
- hsa-miR-215-5p
- hsa-miR-218-5p
- hsa-miR-22-3p
- hsa-miR-221-3p
- hsa-miR-222-3p
- hsa-miR-23b-3p
- hsa-miR-24-3p
- hsa-miR-25-3p
- hsa-miR-26a-5p
- hsa-miR-26b-5p
- hsa-miR-27b-3p
- hsa-miR-296-3p
- hsa-miR-29b-3p
- hsa-miR-29c-3p
- hsa-miR-30a-3p
- hsa-miR-30a-5p
- hsa-miR-30b-5p
- hsa-miR-30e-3p
- hsa-miR-31-5p
- hsa-miR-3140-3p
- hsa-miR-3176
- hsa-miR-32-5p
- hsa-miR-320a-3p
- hsa-miR-320b
- hsa-miR-320c
- hsa-miR-324-3p
- hsa-miR-324-5p
- hsa-miR-328-3p
- hsa-miR-330-3p
- hsa-miR-331-3p
- hsa-miR-335-5p
- hsa-miR-33a-5p
- hsa-miR-340-5p
- hsa-miR-34a-5p
- hsa-miR-361-5p
- hsa-miR-3615
- hsa-miR-374a-5p
- hsa-miR-375-3p
- hsa-miR-378a-3p
- hsa-miR-378a-5p
- hsa-miR-421
- hsa-miR-423-3p
- hsa-miR-423-5p
- hsa-miR-424-5p
- hsa-miR-425-5p
- hsa-miR-455-3p
- hsa-miR-484
- hsa-miR-500a-5p
- hsa-miR-501-3p
- hsa-miR-504-5p
- hsa-miR-505-3p
- hsa-miR-505-5p
- hsa-miR-590-3p
- hsa-miR-598-3p
- hsa-miR-615-3p
- hsa-miR-625-5p
- hsa-miR-629-5p
- hsa-miR-652-3p
- hsa-miR-671-5p
- hsa-miR-744-5p
- hsa-miR-760
- hsa-miR-769-3p
- hsa-miR-769-5p
- hsa-miR-877-3p
- hsa-miR-877-5p
- hsa-miR-9-5p
- hsa-miR-92a-3p
- hsa-miR-92b-3p
- hsa-miR-92b-5p
- hsa-miR-93-3p
- hsa-miR-93-5p
- hsa-miR-940
- hsa-miR-98-5p
- hsa-miR-99b-3p
- hsa-miR-99b-5p

microRNA set: GO0006334 nucleosome assembly
